Proprotein convertase subtilisin/kexin type 4 (PCSK4)
Therapeutic Target Database, literature-reported target

Gene: PCSK4
Synonyms: UNQ2757/PRO6496; Proprotein convertase 4; PC4
EC number: EC 3.4.21.-
Function: Proprotein convertase involved in the processing of hormone and other protein precursors at sites comprised of pairs of basic amino acid residues (By similarity). In males, important for ADAM2 processing as well as other acrosomal proteins with roles in fertilization and critical for normal fertilization events such as sperm capacitation, acrosome reaction and binding of sperm to zona pellucida (By similarity). Plays also a role in female fertility, involved in the regulation of trophoblast migration and placental development, may be through the proteolytical processing and activation of proteins such as IGF2. May also participate in folliculogenesis in the ovaries (By similarity).

Drugs by highest clinical status
Investigative: furin inhibitor peptide (inhibitor)
